Organism: Homo sapiens
Source: Enrichr library GeDiPNet 2023
Set type: genes associated with a disease
Resource: http://gedipnet.bicnirrh.res.in/

Genes (9):
ADH1B, FAM227B, TRIM5, CLPTM1L, GPN1, HLA-DQB1, NR2F2-AS1, CDKN2B-AS1, LAMC3

Gene list: Malignant Neoplasm Of Anterior Portion Of Floor Of Mouth
